# CBLN1

Organism: Homo sapiens
Source: Harmonizome dataset Pathway Commons Protein-Protein Interactions
Set type: interacting protein
Association: protein-protein associations from low-throughput or high-throughput protein-protein interaction data
Measurement: association by data aggregation

cerebellin 1 precursor. This gene encodes a cerebellum-specific precursor protein, precerebellin, with similarity to the globular (non-collagen-like) domain of complement component C1qB. Precerebellin is processed to give rise to several derivatives, including the hexadecapeptide, cerebellin, which is highly enriched in postsynaptic structures of Purkinje cells. Cerebellin has also been found in human and rat adrenals, where it has been shown to enhance the secretory activity of this gland. [provided by RefSeq, Aug 2008] (NCBI Entrez Gene Database, 869)

Genes (1):
- CBLN3 (cerebellin 3 precursor)

Link: http://www.ncbi.nlm.nih.gov/gene/869
